GO term: muscle alpha-actinin binding
Species: Xenopus tropicalis
Database: Gene Ontology annotations
Description: Binding to muscle isoforms of actinin. Muscle alpha-actinin isoforms are found in skeletal and cardiac muscle and are localized to the Z-disc.
Identifier: GO:0051371
Parent terms: is a alpha-actinin binding
Aspect: molecular function
Evidence codes: IBA biological aspect of ancestor

Genes annotated directly: enables, IBA (6):
ldb3, pdlim1, pdlim3, pdlim4, pdlim5, pkd2l1
